microRNA set: regulation of calcium ion transmembrane transporter activity (GO:1901019)
Species: Mus musculus
Database: miEAA, GO Annotations indirect mature

microRNAs (13):
mmu-miR-149-5p, mmu-miR-15a-5p, mmu-miR-223-3p, mmu-miR-26a-5p, mmu-miR-324-3p, mmu-miR-34b-5p, mmu-miR-425-5p, mmu-miR-466d-5p, mmu-miR-466i-5p, mmu-miR-466k, mmu-miR-466l-5p, mmu-miR-541-5p, mmu-miR-9-5p
